Set: NCI-H1299
Species: Homo sapiens
Database: Enrichr library DepMap WG CRISPR Screens Broad CellLines 2019
Set type: genes whose CRISPR knockout reduces the fitness of a cancer cell line
Resource: https://depmap.org/

Genes (234):
ABHD17A, ACLY, ADAR, ADAT3, ANKRD11, APLP1, APOC1, ARMC5, ARMC6, ARPC2, ATIC, ATP1A3, ATP5F1A, ATP5MC1, ATP5PB, ATP5PO, BLOC1S3, BOLA2, BRIP1, BTAF1, C19orf47, CAMLG, CATSPERG, CCDC137, CCDC144NL,
CCP110, CDH2, CEACAM16, CEACAM6, CEBPA, CEP55, CERS2, CGB5, CHST8, CHTOP, CLK2, COA6, CS, CWC25, CYB5B, CYFIP1, DCAF6, DDX19B, DHRS7B, DIDO1, DMKN, DNAJC19, DPH1, DPH2, DPH5,
EGLN2, EID2, EID2B, EML2-AS1, EPC2, FAAP24, FANCF, FBXO42, FCGR1BP, FFAR2, FIMP1, FLII, FPGS, FSAF1, GABPB1, GPHRA, GPI, GTF2H2, GTF3C3, H2BC21, HAPLN2, HAX1, HJV, IDH3A, IGSF3,
IL17D, INTS12, ITGAV, ITGB5, KCTD10, KDSR, KHDC4, KIF18B, KIF20A, KIF22, KMT2B, KNTC1, KRAS, KRT17, KRTDAP, LCE1E, LCMT1, LENG1, LGALS14, LGALS7B, LIN37, LIN54, LRFN3, LRP4, LSM14A,
LYSMD1, MAD2L1BP, MAG, MAPRE1, MED24, MEPE, MEX3A, MINDY1, MRM2, MRPL1, MRPL22, MRPL24, MRPL37, MRPL46, MRPL47, MRPS30, MSRB1, MTERF4, MTRNR2L1, MTX2, MYLK2, NDUFB7, NDUFS1, NFATC2IP, NLRP13,
NPHS1, NPIPA5, NPIPB5, NPIPB6, NRAS, NSUN4, NUP58, OPA1, OR1E2, OR4A47, OR4N2, PAGR1, PAICS, PDCD6IP, PEX1, PFAS, PIP5K1A, PITRM1, PLAGL2, POLG, POTEI, PPIAL4D, PRODH2, PRUNE1, PRX,
PSG8, PSPC1, PTCD1, PTDSS1, PYURF, RAB10, RABAC1, RAC3, RAD54L2, RASGRP4, RBM34, RBX1, RHOA, RPIA, RPL13A, RPL26L1, RPUSD3, RPUSD4, RTN2, RYR1, SCNM1, SCTR, SDHAF1, SEPHS1, SIRT2,
SLC1A5, SLC3A2, SLC4A5, SLC7A1, SLC7A6, SLX1A, SMCR8, SMG8, SNRPA, SPDYE1, SPNS1, SREBF1, SSB, SYNE4, TADA1, TAF1A, TANK, TEAD4, TEX101, TIGD1, TLCD1, TMEM127, TMEM240, TMEM82, TPTE2,
TRIM49C, TRIP13, TRMT10C, TSLIG3C, TUBA3D, TVP23C, TWF1, TYMS, UBE2S, UBIAD1, UPK1A, UQCC2, UQCR10, USP1, UTP6, VPS45, WDR48, WDR62, WDR83, WDR88, XRCC1, YME1L1, YPEL1, YPEL3, ZFAND5,
ZNF155, ZNF226, ZNF335, ZNF383, ZNF469, ZNF511, ZNF622, ZNF793, ZSWIM7
